Organism: Homo sapiens
Source: miEAA, TransmiR Transcription factors precursor

microRNAs (1):
- hsa-mir-12136

microRNA set: MYBL1
